Organism: Homo sapiens
Source: Harmonizome dataset CCLE Cell Line Gene CNV Profiles
Set type: cell line
Association: gene-cell line associations by copy number variation of gene across cell lines
Measurement: copy number variation by microarray

High copy number (482):
ABCC6, C6orf141, ATF6B, LINC03122, APOOP5, MMUT, GLYATL3, CATSPER2, CENPQ, RASA4CP, SPDYE1, STARD3NL, AOAH-IT1, MIR1200, AOAH, HLA-A, HERPUD2, MIR548W, NEUROD6, ANLN, MATCAP2, AQP1, ADCYAP1R1, GHRHR, EEPD1,
EYA4, VPS41, CFAP144P1, GARS1, LOC401320, GGCT, NOD1, DKFZP586I1420, GPR141, SFRP4, EPDR1, NME8, DPY19L2P1, AMPH, SEPTIN7, CRHR2, INMT, MIR550A1, MIR550B1, PPP1R17, FKBP14, MTURN, PLEKHA8, PRR15, ZNRF2,
SCRN1, HCG4B, INMT-MINDY4, MINDY4, CKMT1A, ITPRID1, LINC00957, MIR4649, GCK, AEBP1, PGAM2, POLM, YKT6, POLD2, DBNL, MYL7, TRIL, LOC100506497, MPLKIP, WIPF3, POU6F2-AS1, CPVL, YAE1, LOC646999, CDK13,
RALA, LOC401324, LINC00265, DPY19L1, ZNRF2P1, LINC00997, MIR550B2, MIR550A2, LOC100506895, NPSR1-AS1, LSM5, NPSR1, LOC100130673, STK17A, AVL9, MIR3943, PSMA2, C7orf25, MRPL32, JAZF1-AS1, ELMO1, SLC9A9, PURB, OGDH, MIR4657,
SNORA9, SNHG15, SNORA5A, SNORA5B, SNORA5C, MYO1G, DPY19L1P1, DDX56, TMED4, NPC1L1, COA1, CAMK2B, TBX20, TNXB, BLVRA, URGCP, URGCP-MRPS24, MRPS24, NT5C3A, RP9P, HOXA2, HOTAIRM1, HOXA1, KBTBD2, UBE2D4,
POLR2J4, NACAD, FASTKD4, CREB5, PPIA, H2AZ2, RAMP3, GLI3, ZMIZ2, TAX1BP1, CHN2, JAZF1, ABCC6P2, PDE1C, NPY, MIR148A, OSBPL3, GSDME, PALS2, INHBA-AS1, INHBA, RP9, SNX10, CBX3, KIAA0087,
LINC02860, HNRNPA2B1, NFE2L3, LOC441204, SKAP2, NUP42, ZNF341, CCDC126, FAM221A, CLK2P1, RPS2P32, TRA2A, MALSU1, GPNMB, IGF2BP3, ACTL10, C20orf144, NECAB3, E2F1, SEPTIN7P2, RNY5, ADCY1, CBFA2T2, IGFBP1, IGFBP3,
CYCS, NPVF, HOTTIP, HOXA11, HOXA11-AS, HOXA13, SPMIP4, HOXA10-AS, HOXA6, HOXA7, HOXA4, HOXA-AS3, HOXA3, HOXA5, HOXA9, HOXA10, MIR196B, HOXA10-HOXA9, BMPER, CCM2, CDC14C, LOC100506178, IL6, TOMM7, SNORD93,
LRRC14B, CCDC127, NUDCD3, PRPS1L1, PLEKHG4B, SNX13, HYCC1, LINC02902, NPIPA1, CHMP4B, DPY19L2P3, MIR550A3, ZNRF2P2, LOC340107, RPL23P8, SP4, SP8, ABCB5, LINC00525, FERD3L, HLA-H, CDCA7L, TWIST1, HECW1, TMEM196,
FKBP9, EVX1, PKD1L1-AS1, VWC2, HIBADH, MIR4656, AP5Z1, FOXK1, SDHA, PDCD6, SLC9A3-OT1, MIR4456, AHRR, EXOC3-AS1, EXOC3, SLC9A3, LOC646719, LOC646762, SLC1A3, CDH9, SLC45A2, RXFP3, NOMO1, MACC1-AS1, TARS1,
LOC340113, MACC1, PSMG3, PSMG3-AS1, TFAMP1, TNS3, ADAMTS12, COXFA4, RAPGEF5, NUP155, CPLANE1, KLHL7, NIPBL, ZDHHC4, ZNF853, INTS15, ZNF12, IL7R, SPEF2, SUN3, HUS1, C7orf57, POLR1F, MIR3146, KLHL7-DT,
PXMP4, ZPBP, AMACR, C1QTNF3, ITGB8, SPMIP7, UPP1, GRID2IP, FAM220A, RAC1, KDELR2, NADK2, MIR580, SKP2, CYTH3, LMBRD2, BBS9, SUB1, NPR3, MICALL2, INTS1, TMEM184A, MAFK, PMS2CL, MRM2,
DAGLB, NUDT1, SNX8, PKD1L1, DNAH11, CRPPA-AS1, NOMO3, CAPSL, ELFN1, UGT3A2, MIR4655, UGT3A1, EIF3B, CHST12, SCIN, RNF216P1, PAPOLB, RADIL, RBAKDN, MIOS, RBAK-RBAKDN, RBAK, RPA3, MMD2, TMEM106B,
UMAD1, ARL4A, MIR339, BZW2, CARD11, LSP1P3, CLVS1, STK31, PHF14, FIGNL1, IKZF1, LOC100130849, AIMP2, EIF2AK1, USP42, MAD1L1, RANBP3L, MIR4279, DROSHA, C5orf22, OCM, SLC29A4, MTMR12, MEOX2, ZFR,
PER3P1, CDH6, ICA1, TSPAN13, TARP, TTC23L, RAD1, DNAJC21, BRIX1, AGXT2, C1GALT1, GLCCI1, SOSTDC1, ANKMY2, BRAT1, GPR146, AHR, AMZ1, ZNF815P, GPER1, TTYH3, FLJ44511, PDGFA, AGR2, ABCA13,
DDC-AS1, CEP72, DDC, C1QTNF3-AMACR, ZFAND2A, UNCX, RNF216-IT1, TNRC18, MIR4648, LFNG, WIPI2, MIR663B, ANKRD30BL, STEAP1B, POM121L12, FOXL3-OT1, LOC442497, RNF216, PRLR, RAI14, HDAC9, FAM20C, GET4, THSD7A, ADAP1,
LRRC72, SUN1, COL28A1, DNAAF5, PRKAR1B, TRIP13, NXPH1, ACTB, FSCN1, FBXL18, MIR589, AGR3, LOC100131257, CRPPA, VWDE, CDH10, PMS2, DGKB, IQCE, BRD9, GNA12, GRB10, CHLSN, SUGCT, UBR2,
COBL, MIR4635, LOC100506688, NKD2, DKFZp434L192, CYP2W1, COX19, SLC6A19, PRPH2, LOC650226, ZNF890P, CCZ1, POTEG, PHKG1, SUMF2, PDZD2, TPPP, MIR3147, ZNF479, GUSBP10, NUPR2, CHCHD2, TRIM64, CCT6A, SNORA15,
NIPSNAP2, PSPH, SEPTIN14, MRPS17, ZNF713, FKBP9P1, ZNF716, GOLPH3, POU6F2, LINC01446, HPVC1, HDAC7, GOLGA6L9, RPS17, ZNF766, MIR643, ZNF480, UBE2Q2P2, ZNF610, HIP1, VOPP1, PPP2R1A, ZNF836, ETV1, ZNF528,
ZNF880, ZNF600, ZNF611, LANCL2, ZNF83, MLLT10P1, MIR548AI

Low copy number (405):
NMT1, USP12, EXOC6B, PHLPP1, CAD, CDK14, NUP205, ATP8B1, SULT4A1, PLCD3, BMPR1A, NUGGC, BIRC6, ANO4, SERPINB11, PCLO, PRDM2, LRRC37A2, CHL1, FGF12, ANKRD40, NSF, LUC7L3, PSG1, PSG11,
TMEM92, PDK2, SAMD14, PSG10P, DLX3, DLX4, SGCA, COL1A1, PPP1R9B, H1-9P, MRPL27, ACSF2, CHAD, RSAD1, CACNA1G-AS1, EPN3, MYCBPAP, SPATA20, LRRC59, EME1, SLC35B1, FAM117A, FLJ45513, TAC4, KAT7,
PSG6, PSG7, LRRC37A, LOC100289650, TOB1-AS1, WFIKKN2, TOB1, XYLT2, ABCC3, HOXB7, LOC284080, HOXB6, HOXB-AS3, HOXB8, ITGA3, MIP, SPRYD4, GLS2, CACNA1G, LGALS9B, HOXB1, MIR10A, HOXB3, HOXB5, HOXB2,
HOXB4, CNPY2, IL23A, PAN2, STAT2, APOF, RASGRP3, PHB1, NXPH3, SCAP, UTP18, NME2, NME1, NME1-NME2, PRIM1, SPAG9, SNORD59B, ATP5F1B, PTGES3, NACA, SNORD59A, BAZ2A, TIMELESS, RBMS2, HOXB13,
PRAC1, PRAC2, MIR3185, HOXB9, MIR196A1, PA2G4, SUOX, RAB5B, RPL41, ZC3H10, MYL6, MYL6B, RNF41, ESYT1, COQ10A, CS, SLC39A5, NABP2, SNX11, MIR1203, NFE2L1, CBX1, NGFR, PMEL, CDK2,
DGKA, PYM1, FLJ40194, PHOSPHO1, SPOP, MMP19, TAC3, AMIGO2, CALCOCO2, GIP, ATP5MC1, SNF8, UBE2Z, ERBB3, RPS26, IKZF4, SMARCC2, ANKRD52, HSD17B6, CDK5RAP3, COPZ2, MIR152, AVIL, TSFM, METTL1,
EEF1AKMT3, TMEM198B, DNAJC14, ORMDL2, GDF11, SARNP, CD63, RDH5, ITGA7, BLOC1S1-RDH5, TMT1B, BLOC1S1, MBTD1, NEMP1, MYO1A, NAB2, STAT6, SHMT2, COXFA4L2, MIR1228, STAC3, NXPH4, LRP1, R3HDM2, PCED1B-AS1,
PCED1B, TTLL6, MIR4698, IGF2BP1, ZBTB39, ACKR5, TSPAN31, AGAP2-AS1, CDK4, AGAP2, PRR15L, PNPO, SP2, GNGT2, ABI3, DTX3, ARHGEF25, SLC26A10P, B4GALNT1, MIR26A2, KPNB1, TBKBP1, TBX21, MARCHF9, OR6C75,
OR6C65, OR6C2, OR6C76, OR2AP1, OR6C70, OR6C68, OR6C4, MIR196A2, HOTAIR, HOXC13-AS, HOXC11, HOXC13, HOXC10, HOXC12, CALCOCO1, ARHGAP9, INHBE, RDH16, SDR9C7, FARP1, SP6, SCRN2, LRRC46, MRPL10, PIP4K2C,
MRPL45P2, LOC100506844, ATP23, CTDSP2, NPEPPS, OR9K2, OR6C3, OS9, ATF7, DCTN2, MBD6, NPFF, LOC100652999, PRR13, TARBP2, AMHR2, MAP3K12, LOC100240734, LINC02381, HOXC6, HOXC9, HOXC8, NFE2, HNRNPA1, CBX5,
MIR3198-2, MIR148B, COPZ1, INHBC, B4GALNT2, DDIT3, MARS1, SP7, SLC61A1, CYP27B1, ARL17B, USP22, LRIG3, SYT10, GPR84, ITGA5, ZNF385A, GTSF1, ALG10, ATP5MC2, OR6C74, OR6C6, OR10A7, PCBP2, SP1,
LOC100240735, SMUG1, MIR615, HOXC5, HOXC4, FLJ12825, GLI1, OSBPL7, SLC38A2, ZNF740, ITGB7, CSAD, RARG, IGFBP6, AAAS, PFDN5, MYG1, ESPL1, ZNF652, HS1BP3, MYL4, MUCL1, GLYCAM1, PDE1B, NCKAP1L,
DCD, LACRT, PPP1R1A, KIF5A, WNT3, TAMALIN, ACVR1B, ATG101, RHEBL1, SLC16A7, COX11, KRT3, KRT1, KRT2, KRT76, KRT18, OR10P1, KRT6B, KRT5, KRT6C, KRT6A, KRT72, KRT74, KRT73, MAPK10,
EFCAB13, SMARCD1, ASIC1, KCNH3, FAM186B, MCRS1, GPD1, SPATS2, LOC100335030, TUBA1C, AQP2, LOC283332, AQP5, AQP6, RACGAP1, BCDIN3D-AS1, BCDIN3D, PRPH, DNAJC22, TROAP, C1QL4, OR6C1, NEUROD4, MIR3913-2, CCT2,
MIR3913-1, LRRC10, TUBA1A, PCTP, WNT9B, TMEM100, MMD, ITGB3, RND1, FIGNL2, ANKRD33, DYRK2, NR4A1, PRKAG1, KMT2D, DDN, WNT10B, SLC38A4, HLF, KRT7, LINC00592, RPRML, MIR5089, KRT81, CCNT1,
SNORA2B, SOAT2, DDX23, CACNB3, ADCY6, MIR4701, KRT78, KRT79, SPMIP11, KRT77, XPOT, MIR1279, LYZ, DHH, KRT71, GOSR2, LINC02089, YEATS4, KIF2B, FMNL3, LIMA1, MIR1293, COX14, CERS5, PRPF40B,
TBK1, MIR548C, MIR548Z, TESPA1, TMPRSS12

Set: NCIH596
Human lung adenosquamous carcinoma cell line; derived in 1983 from a tumor mass in the chest wall of a patient with adenosquamous carcinoma of the lung. (BRENDA Tissue and Enzyme Source Ontology, BTO_0002209)
